# regulation of modification of postsynaptic structure

Organism: Gallus gallus
Source: Gene Ontology annotations
Aspect: biological process
Evidence codes: IEA electronic annotation

Any process that modulates the frequency, rate or extent of modification of postsynaptic structure.

Genes annotated directly (3):
- EGLN1 (egl-9 family hypoxia inducible factor 1): involved in, IEA
- PDXP (pyridoxal phosphatase): involved in, IEA
- RAPGEF2 (Rap guanine nucleotide exchange factor 2): involved in, IEA

Further genes annotated to more specific terms (1):
- CYFIP1 (cytoplasmic FMR1 interacting protein 1)

Identifier: GO:0099159
Synonyms: regulation of postsynapse remodelling
Parent terms: is a regulation of modification of synaptic structure
Regulates: regulates modification of postsynaptic structure
Child terms with annotated genes: regulation of modification of postsynaptic actin cytoskeleton (1)
